# 4932443I19Rik

Organism: Mus musculus
Source: miEAA, miRTarBase mature

microRNAs (2):
- mmu-miR-466q
- mmu-miR-3971
